Set: UDP-glucosyltransferase activity (GO:0035251)
Species: Caenorhabditis elegans
Database: WormEnrichr library GO Molecular Function 2018
Set type: genes annotated to a Gene Ontology molecular function

Genes (11):
cgt-1, cgt-2, cgt-3, gob-1, gsy-1, let-268, T06C12.12, tps-1, tps-2, uggt-1, uggt-2
